# glycine transmembrane transporter activity

Organism: Escherichia coli K-12
Source: Gene Ontology annotations
Aspect: molecular function
Evidence codes: IDA direct assay; IMP mutant phenotype

Enables the transfer of glycine from one side of a membrane to the other. Glycine is aminoethanoic acid.

Genes annotated directly (1):
- cycA (D-serine/alanine/glycine:H(+)symporter): enables, IMP PMID:4574696

Complexes and other annotated entities (1):
- Glycine/Proline betaine ABC transporter complex: enables, IDA PMID:23249124

Identifier: GO:0015187
Parent terms: is a neutral L-amino acid transmembrane transporter activity; is a carboxylic acid transmembrane transporter activity
